methionyl-tRNA formyltransferase activity
Bos taurus, Gene Ontology annotations

Catalysis of the reaction: 10-formyltetrahydrofolate + L-methionyl-tRNA + H2O = tetrahydrofolate + N-formylmethionyl-tRNA.

Identifier: GO:0004479
Parent terms: is a hydroxymethyl-, formyl- and related transferase activity; is a catalytic activity, acting on a tRNA
Aspect: molecular function
Evidence codes: IBA biological aspect of ancestor; IDA direct assay; IEA electronic annotation; TAS traceable author statement

Genes annotated directly (1):
- MTFMT (mitochondrial methionyl-tRNA formyltransferase): enables, IDA PMID:9614118; TAS; IEA; IBA
